Organism: Homo sapiens
Source: Harmonizome dataset HMDB Metabolites of Enzymes
Set type: metabolite
Association: protein-metabolite associations by manual literature curation
Measurement: association by literature curation

Genes (42):
ABHD4, ATP10A, ATP10B, ATP10D, ATP11A, ATP11B, ATP11C, ATP8A1, ATP8A2, ATP8B1, ATP8B2, ATP8B3, ATP8B4, ATP9A, CEPT1, NAPEPLD, PEBP1, PEBP4, PEMT, PISD, PLA2G10, PLA2G12B, PLA2G1B, PLA2G2D, PLA2G2E,
PLA2G2F, PLA2G3, PLA2G4A, PLA2G4B, PLA2G5, PLA2G6, PLD1, PLD2, PLD3, PLD4, PLSCR1, PLSCR2, PLSCR3, PLSCR4, PLSCR5, PLTP, SELENOI

Gene list: PE(20:2(11Z,14Z)/20:5(5Z,8Z,11Z,14Z,17Z))
Link: http://www.hmdb.ca/metabolites/HMDB09302
